# Chronic decreased circulating IgA concentration

Organism: Homo sapiens
Source: Human Phenotype Ontology gene annotations

Undetectable serum immunoglobulin A level at a value < 5 mg/dL (0.05 g/L).

Genes with this phenotype in their diseases (8):
- ATP6AP1 (ATPase H+ transporting accessory protein 1): immunodeficiency 47 (OMIM:300972, 5/9)
- CD247 (CD247 molecule): T-B+NK+ severe combined immunodeficiency due to CD3delta/CD3epsilon/CD3zeta deficiency (ORPHA:169160, frequent)
- CD3D (CD3 delta subunit of T-cell receptor complex): T-B+NK+ severe combined immunodeficiency due to CD3delta/CD3epsilon/CD3zeta deficiency (ORPHA:169160, frequent)
- CD3E (CD3 epsilon subunit of T-cell receptor complex): immunodeficiency 18 (OMIM:615615, 2/2); T-B+NK+ severe combined immunodeficiency due to CD3delta/CD3epsilon/CD3zeta deficiency (ORPHA:169160, frequent)
- IVNS1ABP (influenza virus NS1A binding protein): immunodeficiency 70 (OMIM:618969, 1/3)
- KNSTRN (kinetochore localized astrin (SPAG5) binding protein): Combined immunodeficiency with facio-oculo-skeletal anomalies (ORPHA:221139, frequent)
- PIK3CD (phosphatidylinositol-4,5-bisphosphate 3-kinase catalytic subunit delta): Combined immunodeficiency with facio-oculo-skeletal anomalies (ORPHA:221139, frequent)
- SYK (spleen associated tyrosine kinase): immunodeficiency 82 with systemic inflammation (OMIM:619381, 3/6)

Identifier: HP:0003460
Synonyms: Decreased total IgA in blood; Total immunoglobulin A deficiency
Parent terms: is a Decreased circulating IgA concentration
